Kininogen (KNG1)
Therapeutic Target Database, clinical trial target

Gene: KNG1
Synonyms: KNG1; Bradykinin
Function: Kininogens are inhibitors of thiol proteases; hmw-kininogen plays an important role in blood coagulation by helping to position optimally prekallikrein and factor xi next to factor xii; hmw-kininogen inhibits the thrombin-and plasmin- induced process.

Drugs by highest clinical status
Phase 2/3: Avoralstat (inhibitor)
Investigative: CU201 (B9870) (inhibitor)
